Organism: Macaca mulatta
Source: Gene Ontology annotations
Aspect: biological process
Evidence codes: IBA biological aspect of ancestor; IEA electronic annotation

Genes annotated directly (1):
- VSTM5 (V-set and transmembrane domain containing 5): involved in, IBA; IEA

Genes annotated directly: involved in, IEA (4):
LRRC4C, SEMA4A, DLG4, WNT7A

GO term: positive regulation of excitatory synapse assembly
Any process that activates or increases the frequency, rate or extent of excitatory synapse assembly.
Identifier: GO:1904891
Synonyms: positive regulation of excitatory synapse formation; up regulation of excitatory synapse assembly; up regulation of excitatory synapse formation; up-regulation of excitatory synapse assembly; up-regulation of excitatory synapse formation; upregulation of excitatory synapse assembly
Parent terms: is a positive regulation of synapse assembly; is a regulation of excitatory synapse assembly
Regulates: positively regulates excitatory synapse assembly
